Organism: Homo sapiens
Source: DSigDB
Evidence: PubChem bioassay activity

Targets (3):
- ALOX15 (arachidonate 15-lipoxygenase): Potency 15.8489 uM
- CYP3A4 (cytochrome P450 family 3 subfamily A member 4): Potency 1.9953 uM
- MAPK1 (mitogen-activated protein kinase 1): Potency 3.9811 uM

Compound: Relcovaptan
